Psub3
Caenorhabditis elegans, WormBase anatomy annotations

embryonic founder cell

Identifier: WBbt:0006875
Parent terms: is a germline blastomere

Genes expressed here (35):
- skn-1 (BZIP domain-containing protein;Protein skinhead-1): WBPaper00001785
- mes-3 (Polycomb protein mes-3): WBPaper00005019
- gpa-16 (Guanine nucleotide-binding protein alpha-16 subunit): WBPaper00005822
- tln-1 (FERM domain-containing protein;I/LWEQ domain-containing protein;Talin central domain-containing protein): WBPaper00050698
- par-6 (Partitioning defective protein 6): WBPaper00003385
- sun-1 (Sun domain-containing protein 1): WBPaper00006526
- meg-1 (Protein meg-1): WBPaper00031440
- mip-1 (HTH OST-type domain-containing protein): WBPaper00061596
- heri-1 (Chromo domain-containing protein): WBPaper00055642
- scc-1 (Sister chromatid cohesion protein 1): WBPaper00005937
- ftt-2 (14-3-3 domain-containing protein;14-3-3-like protein 2): WBPaper00002793
- mrg-1 (Mortality factor related protein 1): WBPaper00028985
- mom-2 (Protein mom-2): WBPaper00050597
- sdz-36 (SKN-1 Dependent Zygotic transcript): WBPaper00024645
- nhr-2 (Nuclear hormone receptor family member nhr-2): WBPaper00002779
- plp-1 (Transcriptional activator plp-1): WBPaper00032400
- apx-1 (Anterior pharynx in excess protein 1;Delta-like protein;EGF-like domain-containing protein): WBPaper00002479
- mes-1 (Protein mes-1): WBPaper00004323
- wago-4 (Argonaute protein wago-4): WBPaper00054525
- pal-1 (Homeobox protein pal-1): WBPaper00002573
- nos-3 (Nanos-type domain-containing protein): WBPaper00003692
- sdz-4 (F-box domain-containing protein): WBPaper00024645
- sdz-33 (F-box associated domain-containing protein sdz-33): WBPaper00024645
- pie-1 (Pharynx and intestine in excess protein 1): WBPaper00002527; WBPaper00003175; WBPaper00004304
- mex-1 (C3H1-type domain-containing protein): WBPaper00002661
- spn-4 (RRM domain-containing protein): WBPaper00005822
- lin-26 (Transcription factor lin-26): WBPaper00050698
- mip-2 (HTH OST-type domain-containing protein): WBPaper00061596
- par-1 (Serine/threonine-protein kinase par-1): WBPaper00002189
- inx-3 (Innexin-3): WBPaper00005835
- znfx-1 (NFX1-type zinc finger-containing protein 1 homolog): WBPaper00054525
- mex-3 (Growth-regulating factor;K Homology domain-containing protein): WBPaper00002922
- par-2 (RING-type domain-containing protein): WBPaper00002581
- pos-1 (RNA-binding protein pos-1): WBPaper00003382; WBPaper00004945
- gld-1 (Female germline-specific tumor suppressor gld-1): WBPaper00002610

Genes expressed here: enriched, WBPaper00041506 (35):
- Y54E10A.10 (Ribosome production factor 2 homolog)
- toc-1 (similar to Transporter Of divalent Cations)
- madf-8 (MADF domain-containing protein)
- sel-10 (F-box/WD repeat-containing protein sel-10)
- npp-7 (RanBP2-type domain-containing protein)
- K11H3.3 (Putative tricarboxylate transport protein, mitochondrial)
- mxl-1 (Max-like protein 1)
- C35D10.1 (ER membrane protein complex subunit 7 homolog)
- cpf-1 (Cleavage stimulation factor 50 kDa subunit)
- upp-1 (Uridine and thymidine phosphorylase)
- egg-3 (Protein tyrosine phosphatase-like protein egg-3)
- K08F4.3 (Translocon-associated protein subunit beta)
- sacm-1L (Phosphatidylinositol-3-phosphatase SAC1)
- rnf-121 (E3 ubiquitin ligase rnf-121)
- F18A1.7 (Chondroitin proteoglycan 4 domain-containing protein)
- cdc-48.1 (Transitional endoplasmic reticulum ATPase homolog 1)
- puf-3 (PUM-HD domain-containing protein)
- zipt-2.4 (Zinc transporter ZIP3)
- nstp-10 (GDP-fucose transporter;Sugar phosphate transporter domain-containing protein)
- Y54G2A.18 (Endoplasmic reticulum transmembrane protein)
- erl-1 (Erlin)
- hut-1 (UAA transporter)
- F54D5.2 (Decapping nuclease)
- lbp-9 (Cytosolic fatty-acid binding proteins domain-containing protein;Fatty acid-binding protein homolog 9)
- ech-2 (Enoyl-CoA hydratase domain-containing protein 3, mitochondrial)
- cdk-5 (Cyclin-dependent-like kinase 5)
- cey-3 (CSD domain-containing protein)
- clec-91 (C-type lectin domain-containing protein 91)
- B0261.7 (Zf-tcix domain-containing protein)
- arx-6 (putative actin-related protein 2/3 complex subunit 4)
- puf-5 (Pumilio domain-containing protein 5)
- ZK418.5 (BOS complex subunit TMEM147)
- pdtf-1 (Permeability-Determining Transcription Factor)
- C02F5.13 (TM2 domain-containing protein C02F5.13)
- C42C1.8 (MFS domain-containing protein)
